efflux transmembrane transporter activity (GO:0015562)
Rattus norvegicus, miEAA, GO Annotations indirect mature

microRNAs (1):
rno-miR-1-3p
